Organism: Macaca mulatta
Source: Gene Ontology annotations
Aspect: cellular component
Evidence codes: IBA biological aspect of ancestor; IEA electronic annotation

Genes annotated directly (3):
- PSMA8 (proteasome 20S subunit alpha 8): part of, IEA
- PSME4 (proteasome activator subunit 4): part of, IBA; IEA
- PSMB10 (proteasome 20S subunit beta 10): part of, IEA

GO term: spermatoproteasome complex
A proteasome specifically found in mammalian testis. Contains the proteasome activator PA200 in the regulatory particle, and beta1i, beta2i, beta5i and/or alpha4s in the core (20S) subunit. Beta1i, beta2i and beta5i are inducible catalytic subunits, closely related to beta1, beta2 and beta5. Alpha4s is a sperm-specific 20S subunit, but unlike other alternative 20S subunits alpha4s lies in the outer alpha-ring and lacks catalytic activity.
Identifier: GO:1990111
Parent terms: is a proteasome complex
